# Atg8-family conjugating enzyme activity

Organism: Candida albicans SC5314
Source: Gene Ontology annotations
Aspect: molecular function
Evidence codes: IBA biological aspect of ancestor

Isoenergetic transfer of an Atg8 family modifier from one protein to a phosphatidylethanolamine or phosphatidylserine on a membrane, via the reaction X-Atg8 + Y = Y-Atg8 + X.

Genes annotated directly (1):
- CAALFM_C100860WA (uncharacterized protein): enables, IBA

Identifier: GO:0141046
Synonyms: APG8 conjugating enzyme activity; Atg8-like conjugating activity
Parent terms: is a ubiquitin-like protein conjugating enzyme activity
